# regulation of protein kinase B signaling (GO:0051896)

Organism: Homo sapiens
Source: miEAA, GO Annotations mature

microRNAs (1):
hsa-miR-21-5p
